GO Biological Process Annotations 2023
Organism: Homo sapiens
Source: Harmonizome
curated annotations of genes with biological processes

ARHGEF2, SOX5, TEAD3 (asymmetric neuroblast division)
SLC3A2, SLC43A2, SLC7A5 (phenylalanine transport)
STPG4, DPPA3, METTL23, TET3 (chromatin reprogramming in the zygote)
ASCL1, INSM1, PHOX2B (noradrenergic neuron development; The process whose specific outcome is the progression of a noradrenergic neuron over time, from initial commitment of the cell to a specific fate, to the fully functional differentiated cell. (Gene Ontology, GO_0003358))
PAX2 (regulation of optic nerve formation; Any process that modulates the frequency, rate or extent of optic nerve formation. (Gene Ontology, GO_2000595))
INHBA, INHBB (regulation of ovulation; Any process that modulates the frequency, rate or extent of ovulation, the release of a mature ovum/oocyte from an ovary. (Gene Ontology, GO_0060278))
CYP2D7 (isoquinoline alkaloid metabolic process; The chemical reactions and pathways involving isoquinoline alkaloids, alkaloid compounds that contain bicyclic N-containing aromatic rings and are derived from a 3,4-dihydroxytyramine (dopamine) precursor that undergoes a Schiff base addition with aldehydes of different origin. (Gene Ontology, GO_0033076))
CASP4, CYLD, NLRP6, TICAM2 (regulation of interleukin-18-mediated signaling pathway)
UBIAD1 (vitamin K biosynthetic process; The chemical reactions and pathways resulting in the formation of any of the forms of vitamin K, quinone-derived vitamins which are involved in the synthesis of blood-clotting factors in mammals. (Gene Ontology, GO_0042371))
TGFB3 (detection of hypoxia; The series of events in which a stimulus indicating lowered oxygen tension is received by a cell and converted into a molecular signal. Hypoxia, defined as a decline in O2 levels below normoxic levels of 20.8 - 20.95%, results in metabolic adaptation at both the cellular and organismal level. (Gene Ontology, GO_0070483))
AOC1, SRR (D-serine metabolic process; The chemical reactions and pathways involving D-serine, the D-enantiomer of serine, i.e. (2R)-2-amino-3-hydroxypropanoic acid. (Gene Ontology, GO_0070178))
NFIB (lung ciliated cell differentiation; The process in which a relatively unspecialized cell acquires specialized features of a lung ciliated cell. A lung ciliated cell is a specialized lung epithelial cell that contains a motile cilium for moving substances released from lung secretory cells. (Gene Ontology, GO_0061141))
BCAT1, BCAT2 (leucine biosynthetic process; The chemical reactions and pathways resulting in the formation of leucine, 2-amino-4-methylpentanoic acid. (Gene Ontology, GO_0009098))
SOAT1, STARD4 (cholesterol storage; The accumulation and maintenance in cells or tissues of cholesterol, cholest-5-en-3 beta-ol, the principal sterol of vertebrates and the precursor of many steroids, including bile acids and steroid hormones. (Gene Ontology, GO_0010878))
PARK7, TPI1 (methylglyoxal metabolic process; The chemical reactions and pathways involving methylglyoxal, CH3-CO-CHO, the aldehyde of pyruvic acid. (Gene Ontology, GO_0009438))
DDX11, TIMELESS (cellular response to bleomycin)
APOA2, APOC3, LAMTOR1 (regulation of cholesterol import; Any process that modulates the rate, frequency or extent of cholesterol import. Cholesterol import is the directed movement of cholesterol into a cell or organelle. (Gene Ontology, GO_0060620))
PKD1, PKD2, POU3F3 (ascending thin limb development; The process whose specific outcome is the progression of an ascending thin limb over time, from its formation to the mature structure. The ascending thin limb is a segment of a nephron tubule lying in the inner medulla that is permeable to ions but not to water and has a simple epithelium; active transepithelial solute transport is absent. (Gene Ontology, GO_0072021))
ZMIZ1 (radial glia-guided pyramidal neuron migration)
SMC1A (response to DNA integrity checkpoint signaling; A process that acts directly to delay or stop progression through the cell cycle in response to signals generated as a result of DNA integrity checkpoint signaling; contributes to a DNA integrity checkpoint. (Gene Ontology, GO_0072402))
POU3F3 (metanephric DCT cell differentiation; The process in which relatively unspecialized cells acquire specialized structural and/or functional features that characterize the distal convoluted tubule cells of the metanephros as it progresses from its formation to the mature state. (Gene Ontology, GO_0072240))
KLHL40, SIX4 (skeletal muscle fiber differentiation; The process in which a relatively unspecialized cell acquires specialized features of a skeletal muscle fiber cell. Skeletal muscle fiber differentiation starts with myoblast fusion and the appearance of specific cell markers (this is the cell development step). Then individual skeletal muscle fibers fuse to form bigger myotubes and start to contract. (Gene Ontology, GO_0098528))
RRM1, RRM2, RRM2B (2'-deoxyribonucleotide biosynthetic process; The chemical reactions and pathways resulting in the formation of a 2'-deoxyribonucleotide, a compound consisting of 2'-deoxyribonucleoside (a base linked to a 2'-deoxyribose sugar) esterified with a phosphate group at either the 3' or 5'-hydroxyl group of the sugar. (Gene Ontology, GO_0009265))
CCR7, LGALS3, NEDD9 (regulation of immunological synapse formation; Any process that modulates the frequency, rate or extent of immunological synapse formation. (Gene Ontology, GO_2000520))
DNAJB13, HYDIN, CFAP91, RSPH9, SPAG17, SPEF1 (axonemal central apparatus assembly)
CCR2 (positive regulation of T cell extravasation; Any process that activates or increases the frequency, rate or extent of T cell extravasation. (Gene Ontology, GO_2000409))
ROCK1, ROCK2 (positive regulation of connective tissue replacement)
RAB11B, RAB3A, TMEM167A, TMEM167B, TRAPPC11 (constitutive secretory pathway; A process of exocytosis found in all eukaryotic cells, in which transport vesicles destined for the plasma membrane leave the trans-Golgi network in a steady stream. Upon exocytosis, the membrane proteins and lipids in these vesicles provide new components for the plasma membrane, and the soluble proteins inside the vesicles are released into the extracellular space. (Gene Ontology, GO_0045054))
CD44, HAS2, NR4A3 (regulation of monocyte aggregation; Any process that modulates the frequency, rate or extent of monocyte aggregation. (Gene Ontology, GO_1900623))
MIOX (inositol catabolic process; The chemical reactions and pathways resulting in the breakdown of inositol, 1,2,3,4,5,6-cyclohexanehexol, a growth factor for animals and microorganisms. (Gene Ontology, GO_0019310))
